Gene set: PPP6C
Organism: Homo sapiens
Source: Harmonizome dataset MSigDB Cancer Gene Co-expression Modules
Set type: co-expressed gene
Association: gene-gene associations by co-expression of genes across collections of microarray samples
Measurement: gene expression by microarray or RNA-seq
protein phosphatase 6, catalytic subunit. This gene encodes the catalytic subunit of protein phosphatase, a component of a signaling pathway regulating cell cycle progression. Splice variants encoding different protein isoforms exist. The pseudogene of this gene is located on chromosome X. [provided by RefSeq, Jul 2008] (NCBI Entrez Gene Database, 5537)
Link: http://www.broadinstitute.org/gsea/msigdb/cards/MORF_PPP6C

Genes (138):
ACTR3, ADAR, ADNP, ANAPC13, ARF6, ATP5F1C, ATP5MF, ATP5MG, ATP6V1H, BBLN, BUD31, CCDC59, CD47, CDIPT, CDK7, CDV3, CFDP1, CHMP1A, CHMP2B, CNBP, CNIH1, COIL, COX17, COX4I1, COX5A,
DAP3, DBI, DNAJA1, DPM1, EEF1A2, EEF1D, EIF3D, EIF4E2, EIF5, ELOB, ETFA, FAM120A, FUBP1, FUBP3, GABARAPL2, GDI2, HARS2, HNRNPA3, HNRNPK, HSBP1, IK, KCMF1, LAMTOR5, LSM3, MAD2L1BP,
MAPK1IP1L, MAPRE1, MBD4, MRPS11, NBN, NDUFA1, NDUFB1, NEDD8, PAF1, PANK2, PAPOLA, PDCD6, PHF2, PITRM1, POLR2G, POP4, PPP1CA, PPP4C, PPP6C, PSMA1, PSMA2, PSMA3, PSMB1, PSMB4, PSMC1,
PSMC3, PSMC5, PSMC6, PSMD4, PSMD7, PSMD9, PSME1, PSMG2, RAB5A, RAB9A, RAD23B, RAE1, RBM3, RBM4, RBM42, RNF114, RNF138, RNF6, RPL36AL, RPP38, RTRAF, SAP18, SEC11A, SF3A1, SIVA1,
SKP1, SLC7A5P1, SMNDC1, SNRPD3, SNRPG, SNW1, SP2, SPTLC1, SRP19, SRSF3, STX16, SUMO1, SUMO2, SUPT4H1, SYPL1, TBCA, TLK2, TM9SF1, TMA7, TMED10, TMEM183A, UBA52, UBE2D3, UBE4A, UBR5,
UBXN4, URM1, USP6, USP8, UTP18, VCP, VTI1B, WAPL, WASHC5, WIPI2, YY1, ZNF207, ZNF410
